GO term: glutathione derivative biosynthetic process
Species: Bos taurus
Database: Gene Ontology annotations
Description: The chemical reactions and pathways resulting in the formation of glutathione derivative.
Identifier: GO:1901687
Synonyms: glutathione derivative anabolism; glutathione derivative biosynthesis; glutathione derivative formation; glutathione derivative synthesis
Parent terms: is a sulfur compound biosynthetic process
Aspect: biological process
Evidence codes: ISS sequence or structural similarity

Genes annotated directly (3):
- LOC327709 (glutathione S-transferase M1): involved in, ISS
- GSTA1 (glutathione S-transferase alpha 1): involved in, ISS
- LOC281806 (glutathione S-transferase pi 1): involved in, ISS
